Besonprodil
Homo sapiens, DSigDB

Evidence: PubChem bioassay activity

Targets (3):
- ESR1 (estrogen receptor 1): Potency 12.1972 uM
- NFE2L2 (NFE2 like bZIP transcription factor 2): Ratio Potency (uM) 9.68854 uM
- AR (androgen receptor): AR Potency (uM) 66.0073 uM
